Organism: Homo sapiens
Source: DisGeNET, all sources
Class: Anatomical Abnormality

Score 0.1 to 0.3 (8):
- CASQ1 (calsequestrin 1)
- DPAGT1 (dolichyl-phosphate N-acetylglucosaminephosphotransferase 1)
- GFPT1 (glutamine--fructose-6-phosphate transaminase 1)
- STIM1 (stromal interaction molecule 1)
- GMPPB (GDP-mannose pyrophosphorylase B)
- ORAI1 (ORAI calcium release-activated calcium modulator 1)
- ALG2 (ALG2 alpha-1,3/1,6-mannosyltransferase)
- ALG14 (ALG14 UDP-N-acetylglucosaminyltransferase subunit)

Disease: Muscle fiber tubular inclusions
UMLS: C4021024
